TG(20:3(5Z,8Z,11Z)/18:4(6Z,9Z,12Z,15Z)/20:2n6)
Homo sapiens, Harmonizome dataset HMDB Metabolites of Enzymes

Link: http://www.hmdb.ca/metabolites/HMDB51306
Set type: metabolite
Association: protein-metabolite associations by manual literature curation
Measurement: association by literature curation

Genes (34):
- APOA1 (apolipoprotein A1)
- APOA4 (apolipoprotein A4)
- APOA5 (apolipoprotein A5)
- APOB (apolipoprotein B)
- APOC3 (apolipoprotein C3)
- APOE (apolipoprotein E)
- CD36 (CD36 molecule (CD36 blood group))
- CEL (carboxyl ester lipase)
- CES1 (carboxylesterase 1)
- CETP (cholesteryl ester transfer protein)
- CPT1A (carnitine palmitoyltransferase 1A)
- CPT1B (carnitine palmitoyltransferase 1B)
- CPT2 (carnitine palmitoyltransferase 2)
- DGAT1 (diacylglycerol O-acyltransferase 1)
- DGAT2 (diacylglycerol O-acyltransferase 2)
- LIPA (lipase A, lysosomal acid type)
- LIPC (lipase C, hepatic type)
- LIPE (lipase E, hormone sensitive type)
- LIPF (lipase F, gastric type)
- LIPG (lipase G, endothelial type)
- LPL (lipoprotein lipase)
- MGLL (monoglyceride lipase)
- MOGAT1 (monoacylglycerol O-acyltransferase 1)
- MOGAT2 (monoacylglycerol O-acyltransferase 2)
- MOGAT3 (monoacylglycerol O-acyltransferase 3)
- MTTP (microsomal triglyceride transfer protein)
- P4HB (prolyl 4-hydroxylase subunit beta)
- PLB1 (phospholipase B1)
- PNLIP (pancreatic lipase)
- PNLIPRP1 (pancreatic lipase related protein 1)
- PNLIPRP2 (pancreatic lipase related protein 2 (gene/pseudogene))
- PNPLA3 (patatin like domain 3, 1-acylglycerol-3-phosphate O-acyltransferase)
- PNPLA4 (patatin like domain 4, phospholipase and triacylglycerol lipase)
- SLC27A1 (solute carrier family 27 member 1)
